Organism: Mus musculus
Source: Rat Genome Database disease ontology annotations
Evidence codes: IEP expression pattern; IMP mutant phenotype; ISO sequence orthology

Genes annotated directly (9):
- Rassf1 (Ras association (RalGDS/AF-6) domain family member 1): ISO from CTD PMID:23527093
- H2-Eb1 (histocompatibility 2, class II antigen E beta): treatment, ISO PMID:16709874
- Bud31 (BUD31 homolog): ISO PMID:22686541
- Sting1 (stimulator of interferon response cGAMP interactor 1): IMP PMID:32404867
- Mir146 (microRNA 146): disease progression, IEP PMID:32443549
- Timp3 (tissue inhibitor of metalloproteinase 3): ISO from CTD PMID:23527093
- Il33 (interleukin 33): IEP PMID:29554131
- Prdx1 (peroxiredoxin 1): ISO from CTD PMID:19041905
- Ager (advanced glycosylation end product-specific receptor): IEP PMID:23369670

Further genes annotated to more specific terms (24):
Ihh, Il13, Ctla4, Nos2, Sod1, Cd209b, Mir223, Map3k8, Cd209a, Il5, Stat6, H2-Aa, Serpinf1, Trem1, Tslp, Cd1d1, Cd86, Tlr9, Krt18, Serpinh1, Il18, Aldh1a2, Pdcd1, Cd40

Disease: schistosomiasis
A parasitic helminthiasis infectious disease that involves infection of the intestine, urinary tract, skin, liver and spleen caused by multiple species of the trematode fluke of the genus Schistosoma. The symptoms include fever, chills, nausea, abdominal pain, diarrhea, malaise, myalgia, liver and spleen enlargement, rash and hematuria.
Identifier: DOID:1395
Synonyms: bilharziases; Bilharziasis; Katayama Fever; schistosomiases
Parent terms: is a fasciolopsiasis
Child terms with annotated genes: intestinal schistosomiasis (18); urinary schistosomiasis (4); hepatosplenic schistosomiasis (5)
